Set: decreased liver cholesterol level
Species: Mus musculus (genes given as human orthologs)
Database: Harmonizome dataset MPO Gene-Phenotype Associations
Description: less than normal amount in the liver of the principal sterol of vertebrates and the precursor of many steroids, including bile acids and steroid hormones; it is a component of the plasma membrane lipid bilayer and of plasma lipoproteins and can be found in all animal tissues (Mammalian Phenotype Ontology, MP_0010026)
Link: http://www.informatics.jax.org/searches/Phat.cgi?id=MP:0010026
Set type: phenotype
Association: gene-phenotype associations from phenotyping studies of knockout mice
Measurement: association by various assays depending on phenotype

Genes (16):
- FOXO1 (forkhead box O1)
- STARD10 (StAR related lipid transfer domain containing 10)
- ACOT13 (acyl-CoA thioesterase 13)
- NPC1 (NPC intracellular cholesterol transporter 1)
- PPARD (peroxisome proliferator activated receptor delta)
- SREBF2 (sterol regulatory element binding transcription factor 2)
- SCP2 (sterol carrier protein 2)
- DGAT1 (diacylglycerol O-acyltransferase 1)
- PEX2 (peroxisomal biogenesis factor 2)
- SLC27A5 (solute carrier family 27 member 5)
- DHCR7 (7-dehydrocholesterol reductase)
- FABP6 (fatty acid binding protein 6)
- DNAJC15 (DnaJ heat shock protein family (Hsp40) member C15)
- SIK3 (SIK family kinase 3)
- P2RY13 (purinergic receptor P2Y13)
- NR1D1 (nuclear receptor subfamily 1 group D member 1)
